Organism: Homo sapiens
Source: DSigDB
Evidence: PubChem bioassay activity

Targets (10):
- STK33 (serine/threonine kinase 33)
- CYP1A2 (cytochrome P450 family 1 subfamily A member 2)
- MDM2 (MDM2 proto-oncogene)
- TDP1 (tyrosyl-DNA phosphodiesterase 1): Potency 0.0326 uM; Potency 0.1137 uM; Potency 0.1496 uM; Potency 0.1836 uM
- PPARG (peroxisome proliferator activated receptor gamma): Potency 0.473 uM
- ESR1 (estrogen receptor 1): Ratio Potency (uM) 0.0982521 uM; Potency 0.5117 uM
- MDM4 (MDM4 regulator of p53)
- AR (androgen receptor): Potency 0.4065 uM; Potency 0.9099 uM
- SMN1 (survival of motor neuron 1, telomeric)
- SMN2 (survival of motor neuron 2, centromeric): Potency 0.3981 uM; Potency 0.5012 uM; Potency 0.631 uM

Compound: mycophenolic acid
